autoimmune thrombocytopenic purpura
Rattus norvegicus, Rat Genome Database disease ontology annotations

A primary thrombocytopenia that involves relatively few platelets in blood as a result of autoantibodies.

Identifier: DOID:8924
Synonyms: AITP; Autoimmune Thrombocytopenia; autoimmune thrombocytopenias; autoimmune thrombocytopenic purpuras; idiopathic thrombocytopenic purpura; Idiopathic Thrombocytopenic Purpuras
Parent terms: is a primary thrombocytopenia; is a Thrombocytopenic Purpura
Evidence codes: ISO sequence orthology

Genes annotated directly (35):
- RT1-Bb (RT1 class II, locus Bb): treatment, ISO PMID:10435723
- Il1a (interleukin 1 alpha): ISO PMID:21591983
- Tnfrsf13b (TNF receptor superfamily member 13B): ISO from ClinVar PMID:16007086
- Dock8 (dedicator of cytokinesis 8): ISO from ClinVar PMID:25741868
- Socs1 (suppressor of cytokine signaling 1): ISO from ClinVar PMID:25741868
- Fcgr2a (Fc gamma receptor 2A): ISO PMID:20699442 | susceptibility, ISO PMID:22123287 | treatment, ISO PMID:21131591
- Mir3581 (microRNA 3581): treatment, ISO PMID:23360331
- Il18 (interleukin 18): ISO PMID:24801815
- Il1rn (interleukin 1 receptor antagonist): susceptibility, ISO PMID:20626741
- Cd36 (CD36 molecule): ISO from ClinVar PMID:16493488
- Adamts13 (ADAM metallopeptidase with thrombospondin type 1 motif, 13): ISO from CTD PMID:19260037
- RT1-Db1 (RT1 class II, locus Db1): treatment, ISO PMID:10435723
- Gp1ba (glycoprotein Ib platelet subunit alpha): ISO PMID:16861348
- Mir409 (microRNA 409): treatment, ISO PMID:23360331
- Il4 (interleukin 4): disease progression, ISO PMID:25051072
- Ikzf1 (IKAROS family zinc finger 1): ISO from ClinVar PMID:25741868
- Tgfb1 (transforming growth factor, beta 1): ISO PMID:24763013; ISO PMID:24801815 | disease progression, ISO PMID:11886393
- Fas (Fas cell surface death receptor): ISO PMID:10776692
- Cd40lg (CD40 ligand): ISO PMID:16188945; ISO PMID:17654056; ISO PMID:22537155 | treatment, ISO PMID:18341638
- Plat (plasminogen activator, tissue type): ISO PMID:2129164
- Fcgr2b (Fc gamma receptor 2B): ISO PMID:19549396 | disease progression, ISO PMID:15566359 | treatment, ISO PMID:21045192; ISO PMID:21131591; ISO PMID:22257295
- Ptpn22 (protein tyrosine phosphatase, non-receptor type 22): ISO PMID:21597364
- Itgb3 (integrin subunit beta 3): ISO PMID:10936026; ISO PMID:24258817
- Ap3b1 (adaptor related protein complex 3 subunit beta 1): ISO from ClinVar PMID:25741868
- Cd86 (CD86 molecule): ISO PMID:19379594 | treatment, ISO PMID:20581660
- Il2 (interleukin 2): susceptibility, ISO PMID:20626741
- Nfkb1 (nuclear factor kappa B subunit 1): ISO from ClinVar PMID:25741868
- Dnmt3b (DNA methyltransferase 3 beta): ISO PMID:18683034 | susceptibility, ISO PMID:23000068
- Lrba (LPS responsive beige-like anchor protein): ISO from ClinVar PMID:25741868
- Mir130a (microRNA 130a): ISO PMID:24801815
- Alb (albumin): ISO PMID:6683982
- Cd40 (CD40 molecule): ISO PMID:17654056
- Dnmt3a (DNA methyltransferase 3 alpha): ISO PMID:18683034
- Fcgr3a (Fc gamma receptor 3A): ISO PMID:11380443 | susceptibility, ISO PMID:22123287 | treatment, ISO PMID:15479722; ISO PMID:23484707
- Il10 (interleukin 10): disease progression, ISO PMID:22677268; ISO PMID:25051072

Shown not to apply (2):
- Ptpn22 : no association, ISO PMID:27309885
- Fcgr2a : no association, ISO PMID:23249566
